Organism: Homo sapiens
Source: CellMarker 2.0
Tissue: Placenta
Condition: normal

Marker genes (3):
- PRL (prolactin): single-cell sequencing (PMID 28830992)
- IGFBP1 (insulin like growth factor binding protein 1): single-cell sequencing (PMID 28830992)
- DKK1 (dickkopf Wnt signaling pathway inhibitor 1): single-cell sequencing (PMID 28830992)

Cell type: Decidual cell, Placenta
Papers: Integrative single-cell and cell-free plasma RNA transcriptomics elucidates placental cellular dynamics. Proceedings of the National Academy of Sciences of the United States of America 2017 (PMID 28830992)
